KIF6 (Homo sapiens): relations recorded in curated interaction databases

KIF6 interacts with ACADS (IntAct/BioGRID) [PMID 28514442, 33961781]; APPBP2 (IntAct/BioGRID) [PMID 16189514, 19060904]; FEZ2 (IntAct/BioGRID) [PMID 26186194, 28514442, 33961781]; HEATR5A (IntAct/BioGRID) [PMID 26186194, 28514442, 33961781]; MDC1 (IntAct) [PMID 29656893]; MLLT10 (IntAct/BioGRID) [PMID 28514442]; PRC1 (BioGRID) [PMID 31586073]; SNX16 (IntAct/BioGRID) [PMID 26186194, 28514442, 33961781].